autosomal recessive limb-girdle muscular dystrophy type 28
Saccharomyces cerevisiae S288C, Alliance of Genome Resources disease annotations

An autosomal recessive limb-girdle muscular dystrophy characterized by progressive muscle weakness affecting the proximal and axial muscles of the upper and lower limbs that has material basis in homozygous or compound heterozygous mutation in the HMGCR gene on chromosome 5q13.

Identifier: DOID:0061130
Synonyms: autosomal recessive limb-girdle muscular dystrophy-28; LGMDR28; Limb-girdle, type 28R; MYOPATHY, LIMB-GIRDLE, ADULT-ONSET
Parent terms: is a autosomal recessive limb-girdle muscular dystrophy
Evidence codes: IEA electronic annotation

Associated genes (2):
- HMG2 (hydroxymethylglutaryl-CoA reductase (NADPH) HMG2): implicated via orthology, IEA based on HMGCR (Hsa)
- HMG1 (hydroxymethylglutaryl-CoA reductase (NADPH) HMG1): implicated via orthology, IEA based on HMGCR (Hsa)
